# Gata4 (GATA binding protein 4) (part 2 of 4)

Organism: Mus musculus
Source: TFLink, small- and large-scale evidence

Targets, continued:
Dyrk3 Dysf Dzank1 Dzip1 Dzip1l Dzip3 E030025P04Rik E030030I06Rik E130114P18Rik E130116L18Rik E130208F15Rik E2f1 E2f2 E2f3 E2f4 E2f5 E2f6 E2f7 E2f8 E4f1 Eaf1 Eaf2 Eapp Ear14 Ears2
Ebag9 Ebf1 Ebf2 Ebf3 Ebf4 Ebna1bp2 Ebp Ebpl Ecd Ece1 Ece2 Ech1 Echdc1 Echdc2 Echdc3 Echs1 Eci1 Eci2 Eci3 Ecm1 Ecpas Ecscr Ecsit Ect2 Ect2l
Eda Eda2r Edar Edaradd Edc3 Edc4 Edem1 Edem2 Edem3 Edf1 Edil3 Edn1 Edn2 Ednra Ednrb Edrf1 Eea1 Eed Eef1a1 Eef1akmt1 Eef1akmt2 Eef1akmt3 Eef1akmt4 Eef1b2 Eef1d
Eef1e1 Eef1g Eef2 Eef2k Eef2kmt Eefsec Eeig1 Eeig2 Eepd1 Efcab11 Efcab12 Efcab14 Efcab6 Efcab7 Efcab9 Efcc1 Efemp1 Efemp2 Efhb Efhc1 Efhc2 Efhd1 Efhd2 Efl1 Efna1
Efna3 Efna4 Efna5 Efnb1 Efnb2 Efnb3 Efr3a Efr3b Efs Eftud2 Egf Egfem1 Egfl7 Egflam Egfr Egln1 Egln2 Egr1 Egr2 Egr3 Ehbp1 Ehbp1l1 Ehd1 Ehd2 Ehd3
Ehd4 Ehf Ehhadh Ehmt1 Ehmt2 Ei24 Eid1 Eid2 Eid2b Eif1 Eif1a Eif1ad Eif1ax Eif1b Eif2a Eif2ak1 Eif2ak2 Eif2ak3 Eif2ak4 Eif2b1 Eif2b2 Eif2b3 Eif2b4 Eif2b5 Eif2d
Eif2s1 Eif2s2 Eif2s3x Eif2s3y Eif3a Eif3b Eif3c Eif3d Eif3e Eif3f Eif3g Eif3h Eif3i Eif3j1 Eif3j2 Eif3k Eif3l Eif3m Eif4a1 Eif4a2 Eif4a3 Eif4b Eif4e Eif4e2 Eif4e3
Eif4ebp1 Eif4ebp2 Eif4enif1 Eif4g1 Eif4g2 Eif4g3 Eif4h Eif5 Eif5a Eif5a2 Eif5b Eif6 Eipr1 Elac1 Elac2 Elapor1 Elapor2 Elavl1 Elavl2 Elavl4 Elf1 Elf2 Elf3 Elf4 Elf5
Elfn1 Elk1 Elk4 Ell Ell2 Ell3 Elmo1 Elmo2 Elmo3 Elmod2 Elmod3 Eln Eloa Elob Eloc Elof1 Elovl1 Elovl2 Elovl3 Elovl4 Elovl5 Elovl6 Elovl7 Elp1 Elp2
Elp3 Elp4 Elp5 Elp6 Emb Emc1 Emc10 Emc2 Emc3 Emc4 Emc6 Emc7 Emc8 Emc9 Emcn Emd Eme1 Eme2 Emg1 Emid1 Emilin1 Emilin2 Eml1 Eml2 Eml3
Eml4 Eml5 Eml6 Emp1 Emp2 Emp3 Emsy Emx2 En1 En2 Enah Enc1 Endod1 Endog Endov Eng Engase Enho Enkd1 Enkur Eno1 Eno2 Eno3 Eno4 Enoph1
Enox1 Enox2 Enpep Enpp1 Enpp2 Enpp3 Enpp4 Enpp5 Ensa Enthd1 Entpd1 Entpd2 Entpd5 Entpd6 Entpd7 Entr1 Entrep1 Entrep2 Entrep3 Eny2 Eogt Eomes Ep300 Ep400 Epas1
Epb41 Epb41l1 Epb41l2 Epb41l3 Epb41l4a Epb41l4b Epb41l5 Epc1 Epc2 Epg5 Epha2 Epha3 Epha4 Epha5 Epha6 Epha7 Ephb1 Ephb2 Ephb3 Ephb4 Ephb6 Ephx1 Ephx2 Ephx3 Ephx4
Epm2a Epm2aip1 Epn1 Epn2 Epn3 Epo Epop Epor Eprs1 Eps15 Eps15l1 Eps8 Eps8l1 Eral1 Erap1 Erbb2 Erbb3 Erbb4 Erbin Erc1 Erc2 Ercc1 Ercc2 Ercc3 Ercc4
Ercc5 Ercc6 Ercc6l Ercc6l2 Ercc8 Ereg Erfe Erg Erg28 Ergic1 Ergic2 Ergic3 Erh Eri1 Eri2 Eri3 Erich1 Erich2 Erich6 Erlec1 Erlin1 Erlin2 Erln Ermap Ermp1
Ern1 Ero1a Ero1b Erp29 Erp44 Errfi1 Erv3 Esam Esco1 Esco2 Esd Esf1 Esm1 Espl1 Espn Espnl Esr1 Esr2 Esrp2 Esrra Esrrb Esrrg Ess2 Esyt1 Esyt2
Etaa1 Etf1 Etfa Etfb Etfbkmt Etfdh Etfrf1 Ethe1 Etl4 Etnk1 Etnk2 Ets1 Ets2 Etv1 Etv2 Etv3 Etv4 Etv5 Etv6 Eva1a Eva1b Eva1c Evc Evc2 Evi2a
Evi5 Evi5l Evl Ewsr1 Exd1 Exd2 Exo1 Exo5 Exoc1 Exoc2 Exoc3 Exoc4 Exoc5 Exoc6b Exoc7 Exoc8 Exog Exosc1 Exosc10 Exosc2 Exosc3 Exosc4 Exosc5 Exosc7 Exosc8
Exosc9 Exph5 Ext1 Ext2 Extl1 Extl2 Extl3 Eya1 Eya2 Eya3 Eya4 Ezh1 Ezh2 Ezr F10 F11r F2r F2rl1 F2rl2 F2rl3 F3 F8 F830016B08Rik F8a Fa2h
Faah Faap100 Faap20 Faap24 Fabp12 Fabp3 Fabp4 Fabp5 Fabp7 Fadd Fads1 Fads2 Fads3 Fads6 Faf1 Faf2 Fah Fahd1 Fahd2a Faim Fam107a Fam107b Fam110a Fam110b Fam110d
Fam111a Fam114a1 Fam114a2 Fam117a Fam117b Fam120a Fam120b Fam120c Fam124a Fam124b Fam131a Fam131b Fam131c Fam133b Fam135a Fam13a Fam13b Fam13c Fam149b Fam151b Fam161a Fam161b Fam162a Fam163b Fam167a
Fam167b Fam168a Fam168b Fam169a Fam169b Fam171a1 Fam171a2 Fam171b Fam174a Fam174b Fam174c Fam178b Fam180a Fam181a Fam184a Fam185a Fam187a Fam193a Fam193b Fam199x Fam204a Fam20a Fam20b Fam20c Fam216a
Fam217b Fam219a Fam219b Fam220a Fam221a Fam221b Fam222a Fam222b Fam227a Fam227b Fam228b Fam229b Fam234a Fam234b Fam241a Fam241b Fam32a Fam3a Fam3b Fam3c Fam43a Fam50a Fam50b Fam53a Fam53b
Fam53c Fam72a Fam76a Fam76b Fam78a Fam78b Fam81a Fam89a Fam89b Fam8a1 Fam90a1b Fam91a1 Fam98a Fam98b Fam98c Fan1 Fanca Fancb Fancc Fancd2 Fance Fancf Fancg Fanci Fancl
Fancm Fank1 Far1 Farp1 Farp2 Fars2 Farsa Farsb Fas Fasn Fastk Fastkd1 Fastkd2 Fastkd3 Fastkd5 Fat1 Fat4 Fate1 Fau Faxc Fbf1 Fbh1 Fbl Fblim1 Fbll1
Fbln1 Fbln2 Fbln5 Fbln7 Fbn1 Fbn2 Fbp1 Fbp2 Fbrsl1 Fbxl12 Fbxl13 Fbxl14 Fbxl15 Fbxl16 Fbxl17 Fbxl18 Fbxl19 Fbxl2 Fbxl20 Fbxl21 Fbxl22 Fbxl3 Fbxl4 Fbxl5 Fbxl6
Fbxl7 Fbxl8 Fbxl9 Fbxo10 Fbxo11 Fbxo16 Fbxo17 Fbxo2 Fbxo21 Fbxo22 Fbxo24 Fbxo25 Fbxo27 Fbxo28 Fbxo3 Fbxo30 Fbxo31 Fbxo32 Fbxo33 Fbxo34 Fbxo36 Fbxo38 Fbxo4 Fbxo40 Fbxo42
Fbxo43 Fbxo44 Fbxo45 Fbxo46 Fbxo47 Fbxo48 Fbxo5 Fbxo6 Fbxo7 Fbxo8 Fbxo9 Fbxw10 Fbxw11 Fbxw17 Fbxw2 Fbxw4 Fbxw5 Fbxw7 Fbxw8 Fbxw9 Fcf1 Fcgr2b Fcgr3 Fcgrt Fcho1
Fcho2 Fchsd1 Fchsd2 Fcmr Fcna Fcor Fcsk Fdft1 Fdps Fdx1 Fdx2 Fdxacb1 Fdxr Fech Fem1a Fem1b Fem1c Fen1 Fer Fer1l4 Fermt2 Fermt3 Ferry3 Fes Fetub
Fev Fez1 Fez2 Fgd1 Fgd3 Fgd4 Fgd5 Fgd6 Fgf1 Fgf10 Fgf11 Fgf12 Fgf13 Fgf14 Fgf15 Fgf18 Fgf2 Fgf20 Fgf3 Fgf5 Fgf7 Fgf9 Fgfbp3 Fgfr1 Fgfr1op2
Fgfr2 Fgfr3 Fgfr4 Fgfrl1 Fggy Fgl2 Fh1 Fhad1 Fhdc1 Fhip1b Fhip2a Fhip2b Fhit Fhl1 Fhl2 Fhl3 Fhl4 Fhod1 Fhod3 Fibcd1 Fibp Ficd Fig4 Fign Fignl1
Filip1 Filip1l Fimp1 Fip1l1 Fis1 Fitm1 Fitm2 Fiz1 Fjx1 Fkbp10 Fkbp11 Fkbp14 Fkbp15 Fkbp1a Fkbp1b Fkbp2 Fkbp3 Fkbp4 Fkbp5 Fkbp7 Fkbp8 Fkbp9 Fkbpl Fkrp Fktn
Flacc1 Flad1 Flcn Fli1 Flii Flna Flnb Flnc Flot1 Flot2 Flrt2 Flrt3 Flt1 Flt3l Flt4 Flvcr1 Flvcr2 Flywch1 Flywch2 Fmc1 Fmn1 Fmn2 Fmnl1 Fmnl2 Fmnl3
Fmo1 Fmo4 Fmo5 Fmo9 Fmod Fmr1 Fn1 Fn3k Fn3krp Fnbp1 Fnbp1l Fnbp4 Fndc1 Fndc3a Fndc3b Fndc4 Fndc7 Fnip1 Fnip2 Fnta Fntb Focad Folr1 Fos Fosb
Fosl1 Fosl2 Foxa1 Foxa2 Foxa3 Foxc1 Foxc2 Foxd1 Foxd2 Foxf1 Foxf2 Foxi3 Foxj1 Foxj2 Foxj3 Foxk1 Foxk2 Foxl1 Foxm1 Foxn2 Foxn3 Foxn4 Foxo1 Foxo3 Foxo4
Foxo6 Foxp1 Foxp2 Foxp4 Foxq1 Foxred1 Foxred2 Foxs1 Fpgs Fpgt Fra10ac1 Fras1 Frat1 Frat2 Frem2 Frem3 Frg1 Frg2f1 Frk Frmd4a Frmd4b Frmd5 Frmd6 Frmd8 Frmpd1
Frrs1 Frs2 Frs3 Fry Fryl Frzb Fsbp Fscn1 Fsd1l Fsip2 Fst Fstl1 Fstl3 Fstl4 Fstl5 Ftcd Fth1 Ftl1 Fto Ftsj3 Fubp1 Fubp3 Fuca1 Fuca2 Fundc1
Fundc2 Fuom Furin Fus Fut10 Fut4 Fut8 Fuz Fv1 Fxn Fxr1 Fxr2 Fxyd1 Fxyd5 Fyb1 Fyco1 Fyn Fyttd1 Fzd1 Fzd2 Fzd3 Fzd4 Fzd5 Fzd6 Fzd7
Fzd8 Fzd9 Fzr1 G2e3 G3bp1 G3bp2 G430095P16Rik G6pc3 G6pdx Gaa Gab1 Gab2 Gabarap Gabarapl1 Gabarapl2 Gabbr1 Gabpa Gabpb1 Gabpb2 Gabra1 Gabra4 Gabrb1 Gabrb3 Gabre Gad1
Gad2 Gadd45a Gadd45b Gadd45g Gak Gal Gal3st2 Galc Gale Galk1 Galk2 Galm Galns Galnt1 Galnt10 Galnt11 Galnt14 Galnt15 Galnt16 Galnt17 Galnt18 Galnt2 Galnt4 Galnt5 Galnt6
Galnt7 Galntl5 Galr3 Galt Gamt Gan Ganab Ganc Gap43 Gapdh Gapdhs Gapvd1 Gar1 Garem1 Garem2 Garin1a Garin1b Garin5a Garnl3 Garre1 Gars1 Gart Gas1 Gas2 Gas2l1
Gas2l3 Gas6 Gas7 Gask1a Gask1b Gata1 Gata3 Gata3un Gata4 Gata5 Gata6 Gatad1 Gatad2a Gatad2b Gatb Gatc Gatd1 Gatd3a Gatm Gba1 Gba2 Gbe1 Gbf1 Gbp10 Gbp11
Gbp2 Gbp4 Gbp5 Gbp6 Gbp8 Gbp9 Gca Gcat Gcc1 Gcc2 Gcdh Gcfc2 Gch1 Gchfr Gck Gckr Gclm Gcn1 Gcnt1 Gcnt2 Gcnt4 Gcsh Gda Gdap2 Gde1
Gdf1 Gdf11 Gdf2 Gdf5 Gdf6 Gdf9 Gdi1 Gdi2 Gdnf Gdpd1 Gdpd4 Gdpd5 Gdpgp1 Gem Gemin2 Gemin4 Gemin5 Gemin6 Gemin7 Gemin8 Gen1 Get1 Get3 Get4 Gfap
Gfer Gfi1b Gfm1 Gfm2 Gfod1 Gfod2 Gfpt1 Gfpt2 Gfra1 Gfra4 Gfus Gga1 Gga2 Gga3 Ggact Ggct Ggcx Ggh Ggn Ggnbp1 Ggnbp2 Ggps1 Ggt1 Ggt5 Ggt6
Ggt7 Ggta1 Ghdc Ghitm Ghr Gid4 Gid8 Gigyf2 Gimap1 Gimap6 Gin1 Ginm1 Gins1 Gins2 Gins3 Gins4 Gipc1 Gipc2 Gipc3 Gipr Git1 Git2 Gja1 Gja3 Gja4
Gjb1 Gjb2 Gjb3 Gjb4 Gjc1 Gjc2 Gjd4 Gk Gk5 Gkap1 Gkn3 Gla Glb1l Glb1l2 Glb1l3 Glcci1 Glce Gldc Gle1 Glg1 Gli1 Gli2 Gli3 Glipr1 Glipr2
Glis1 Glis2 Glis3 Glmn Glmp Glo1 Glod4 Glp2r Glra1 Glrb Glrx Glrx2 Glrx3 Glrx5 Gls Gls2 Glt28d2 Glt6d2 Glt8d1 Gltp Gltpd2 Glud1 Glul Glyr1 Gm10135
Gm10190 Gm10300 Gm10306 Gm10337 Gm10382 Gm10384 Gm10401 Gm10447 Gm10549 Gm10563 Gm10643 Gm10644 Gm10699 Gm10715 Gm10717 Gm10718 Gm10719 Gm10720 Gm10721 Gm10722 Gm10778 Gm10797 Gm10800 Gm10801 Gm10837
Gm10840 Gm10912 Gm10941 Gm10961 Gm10964 Gm10974 Gm11037 Gm11042 Gm11096 Gm11146 Gm11168 Gm11172 Gm11175 Gm11992 Gm12258 Gm12353 Gm13090 Gm13274 Gm13889 Gm14325 Gm14403 Gm14569 Gm15446 Gm16253 Gm17268
Gm17324 Gm17349 Gm17535 Gm17542 Gm17651 Gm19426 Gm19684 Gm20390 Gm20403 Gm20422 Gm20431 Gm20441 Gm20449 Gm20458 Gm20503 Gm20517 Gm20518 Gm20521 Gm20532 Gm20547 Gm20661 Gm20695 Gm20696 Gm20708 Gm20715
Gm20730 Gm21738 Gm2174 Gm21969 Gm21974 Gm21981 Gm21985 Gm21992 Gm26566 Gm26596 Gm266 Gm26620 Gm26920 Gm26938 Gm26965 Gm27021 Gm27029 Gm28036 Gm28041 Gm28042 Gm28043 Gm28044 Gm28047 Gm28051 Gm28557
Gm28778 Gm29394 Gm29427 Gm29609 Gm2a Gm3086 Gm3336 Gm3604 Gm3625 Gm3646 Gm37240 Gm3739 Gm37988 Gm42674 Gm42688 Gm42791 Gm42878 Gm42906 Gm42957 Gm43302 Gm43552 Gm43720 Gm43738 Gm44503 Gm4841
Gm4861 Gm49342 Gm49486 Gm5082 Gm5089 Gm5105 Gm5111 Gm5113 Gm5141 Gm5148 Gm527 Gm5431 Gm5444 Gm5447 Gm5464 Gm5468 Gm5475 Gm5617 Gm5627 Gm6034 Gm6133 Gm6525 Gm6569 Gm6658 Gm6899
Gm7008 Gm7247 Gm8113 Gm826 Gm973 Gm9747 Gm9776 Gm9903 Gm9922 Gm9925 Gm9936 Gm9949 Gm9955 Gm9958 Gm9961 Gm9978 Gmcl1 Gmds Gmeb1 Gmeb2 Gmfb Gmfg Gmip Gmnn Gmppa
Gmppb Gmpr Gmpr2 Gmps Gna11 Gna12 Gna13 Gna14 Gna15 Gnai1 Gnai2 Gnai3 Gnao1 Gnaq Gnas Gnat2 Gnaz Gnb1 Gnb1l Gnb2 Gnb3 Gnb4 Gne Gng10 Gng11
Gng12 Gng13 Gng2 Gng4 Gng5 Gng7 Gng8 Gngt2 Gnl1 Gnl2 Gnl3 Gnl3l Gnpat Gnpda1 Gnpda2 Gnpnat1 Gnptab Gnptg Gns Golga1 Golga2 Golga3 Golga4 Golga5 Golga7
Golga7b Golgb1 Golim4 Golm1 Golm2 Golph3 Golph3l Golt1b Gon4l Gon7 Gopc Gorab Gorasp1 Gorasp2 Gosr1 Gosr2 Got1 Got1l1 Got2 Gp1ba Gp1bb Gpaa1 Gpalpp1 Gpam Gpank1
Gpat3 Gpat4 Gpatch1 Gpatch11 Gpatch2 Gpatch2l Gpatch3 Gpatch4 Gpatch8 Gpbar1 Gpbp1 Gpbp1l1 Gpc1 Gpc2 Gpc3 Gpc4 Gpc5 Gpc6 Gpcpd1 Gpd1 Gpd1l Gpd2 Gpha2 Gphn Gphr
Gpi1 Gpihbp1 Gpkow Gpn1 Gpn2 Gpn3 Gpnmb Gpr107 Gpr108 Gpr132 Gpr137 Gpr137b Gpr137c Gpr139 Gpr141 Gpr143 Gpr146 Gpr15 Gpr151 Gpr153 Gpr155 Gpr156 Gpr158 Gpr15lg Gpr160
Gpr162 Gpr17 Gpr173 Gpr174 Gpr176 Gpr18 Gpr180 Gpr19 Gpr3 Gpr35 Gpr37 Gpr39 Gpr4 Gpr45 Gpr55 Gpr63 Gpr68 Gpr75 Gpr83 Gpr85 Gpr88 Gprasp1 Gprasp3 Gprc5a Gprc5b
Gprc5c Gprin1 Gprin3 Gps1 Gps2 Gpsm1 Gpsm2 Gpt2 Gpx1 Gpx3 Gpx4 Gpx7 Gpx8 Gramd1a Gramd1b Gramd2a Gramd2b Gramd4 Grap Grap2 Grb10 Grb14 Grb2 Grb7 Grcc10
Greb1 Greb1l Grem2 Grep1 Grhl1 Grhpr Gria1 Gria2 Grid2 Grid2ip Grifin Grik2 Grik4 Grik5 Grin1 Grin2b Grin2c Grina Grip1 Grip2 Gripap1 Grk2 Grk3 Grk4 Grk5
Grk6 Grm2 Grm3 Grm6 Grm8 Grn Grp Grpel1 Grpel2 Grsf1 Grtp1 Grwd1 Grxcr1 Gsap Gsdmd Gsdme Gse1 Gsg1l Gsk3a Gsk3b Gskip Gsn Gspt1 Gspt2 Gsr
Gss Gsta1 Gsta2 Gsta3 Gsta4 Gsta5 Gstcd Gstk1 Gstm1 Gstm2 Gstm4 Gstm5 Gstm6 Gstm7 Gsto1 Gsto2 Gstp1 Gstt1 Gstt2 Gstt3 Gstz1 Gsx1 Gtf2a1 Gtf2a2 Gtf2b
Gtf2e1 Gtf2e2 Gtf2f1 Gtf2f2 Gtf2h1 Gtf2h2 Gtf2h3 Gtf2h4 Gtf2h5 Gtf2i Gtf2ird1 Gtf2ird2 Gtf3a Gtf3c1 Gtf3c2 Gtf3c3 Gtf3c4 Gtf3c5 Gtf3c6 Gtpbp1 Gtpbp10 Gtpbp2 Gtpbp3 Gtpbp4 Gtpbp6
Gtpbp8 Gtse1 Gtsf1 Guca2a Gucd1 Gucy1a1 Gucy1a2 Gucy1b1 Guf1 Guk1 Gulo Gulp1 Gusb Gxylt1 Gxylt2 Gyg1 Gypa Gypc Gys1 Gzf1 Gzmc Gzme Gzmg H13 H1f1
H1f10 H1f2 H1f3 H1f4 H1f5 H1f8 H2-Aa H2-Eb1 H2-Eb2 H2-K1 H2-M3 H2-Q10 H2-Q6 H2-Q7 H2-T10 H2-T22 H2-T24 H2ac10 H2ac11 H2ac12 H2ac13 H2ac15 H2ac18 H2ac20 H2ac21
H2ac22 H2ac23 H2ac25 H2ac4 H2ac6 H2ac7 H2ac8 H2aj H2ax H2az1 H2az2 H2bc12 H2bc14 H2bc18 H2bc21 H2bc22 H2bc27 H2bc3 H2bc4 H2bc7 H2bc9 H2bl1 H3-3a H3c1 H3c2
H4c1 H60b H6pd Habp4 Hacd1 Hacd2 Hacd3 Hacd4 Hace1 Hacl1 Hacl2 Hadh Hadha Hadhb Hagh Haghl Hamp Hamp2 Hand2 Hap1 Hapln2 Harbi1 Hars1 Hars2 Has1
Has2 Has3 Haspin Hat1 Haus1 Haus2 Haus3 Haus4 Haus5 Haus6 Haus7 Haus8 Havcr2 Hax1 Hbegf Hbp1 Hbq1b Hbs1l Hc Hcar1 Hccs Hcfc1 Hcfc1r1 Hcfc2 Hck
Hcls1 Hcn1 Hcn2 Hcn3 Hcn4 Hcrtr1 Hdac1 Hdac10 Hdac11 Hdac4 Hdac5 Hdac6 Hdac7 Hdac8 Hdac9 Hdc Hddc2 Hddc3 Hdgf Hdgfl2 Hdgfl3 Hdhd2 Hdhd3 Hdhd5 Hdlbp
Hdx Heatr1 Heatr3 Heatr5a Heatr5b Heatr6 Hebp1 Hebp2 Heca Hectd1 Hectd2 Hectd3 Hectd4 Hecw2 Heg1 Helb Hells Helq Helz Helz2 Hemk1 Hemk2 Hepacam2 Herc1 Herc2
Herc3 Herc4 Herc6 Herpud1 Herpud2 Hes1 Hes5 Hes6 Hesx1 Hexa Hexb Hexd Hexim1 Hexim2 Hey2 Heyl Hfm1 Hgd Hgf Hgfac Hgh1 Hgs Hgsnat Hhat Hhatl
Hhex Hhipl1 Hibadh Hibch Hic1 Hic2 Hid1 Hif1a Hif1an Higd1a Higd2a Hikeshi Hilpda Hinfp Hint1 Hint2 Hint3 Hip1 Hipk1 Hipk2 Hipk3 Hipk4 Hira Hirip3 Hist1h2ap
Hivep1 Hivep2 Hivep3 Hjurp Hjv Hk1 Hk2 Hlcs Hlf Hltf Hlx Hmbox1 Hmbs Hmces Hmcn1 Hmcn2 Hmg20a Hmg20b Hmga1 Hmga2 Hmgb1 Hmgb2 Hmgb3 Hmgcl Hmgcr
Hmgcs1 Hmgcs2 Hmgn1 Hmgn2 Hmgn3 Hmgn5 Hmgxb3 Hmgxb4 Hmmr Hmox1 Hmox2 Hmx2 Hnf1b Hnf4a Hnmt Hnrnpa0 Hnrnpa1 Hnrnpa2b1 Hnrnpa3 Hnrnpab Hnrnpc Hnrnpd Hnrnpdl Hnrnpf Hnrnph1
Hnrnph2 Hnrnph3 Hnrnpk Hnrnpl Hnrnpll Hnrnpm Hnrnpr Hnrnpu Hnrnpul1 Hnrnpul2 Hoga1 Homer1 Homer2 Homer3 Homez Hook1 Hook2 Hook3 Hopx Hoxa1 Hoxa10 Hoxa11 Hoxa3 Hoxa4 Hoxa5
Hoxa7 Hoxa9 Hoxb13 Hoxb3 Hoxb5 Hoxb6 Hoxb7 Hoxb9 Hoxc10 Hoxc12 Hoxc13 Hoxc5 Hoxc6 Hoxd10 Hoxd3 Hoxd4 Hoxd8 Hp1bp3 Hpca Hpcal1 Hpcal4 Hpd Hpdl Hpf1 Hpgd
Hpn Hprt1 Hps1 Hps3 Hps4 Hps5 Hps6 Hr Hras Hrc Hrct1 Hrh1 Hrh2 Hrh3 Hrob Hs1bp3 Hs2st1 Hs3st1 Hs3st3a1 Hs3st3b1 Hs3st4 Hs3st5 Hs3st6 Hs6st1 Hs6st2
Hs6st3 Hsbp1 Hscb Hsd11b1 Hsd17b10 Hsd17b11 Hsd17b12 Hsd17b13 Hsd17b14 Hsd17b2 Hsd17b3 Hsd17b4 Hsd17b7 Hsd17b8 Hsd3b7 Hsdl2 Hsf1 Hsf2 Hsf2bp Hsf4 Hsp90aa1 Hsp90ab1 Hsp90b1 Hspa12a Hspa12b
Hspa13 Hspa14 Hspa1a Hspa1b Hspa1l Hspa2 Hspa4 Hspa4l Hspa5 Hspa8 Hspa9 Hspb1 Hspb2 Hspb6 Hspb7 Hspb8 Hspb9 Hspbap1 Hspbp1 Hspd1 Hspe1 Hspg2 Hsph1 Htatip2 Htatsf1
Htr1a Htr1b Htr1d Htr2a Htr2b Htr3a Htr6 Htra1 Htra2 Htra3 Hunk Hus1 Huwe1 Hvcn1 Hyal1 Hyal2 Hyal3 Hycc1 Hycc2 Hydin Hyi Hykk Hyls1 Hyou1 Hypk
Iah1 Iars1 Iars2 Iba57 Ibtk Ica1 Icam1 Icam2 Icam4 Icam5 Ice1 Ice2 Icmt Icosl Id1 Id2 Id3 Id4 Ide Idh1 Idh2 Idh3a Idh3b Idh3g Idi1
Idnk Ido1 Ido2 Ids Idua Ier2 Ier3 Ier3ip1 Ier5 Ier5l Iffo1 Iffo2 Ifi204 Ifi205 Ifi207 Ifi211 Ifi213 Ifi27 Ifi27l2b Ifi30 Ifi35 Ifi44 Ifi44l Ifi47 Ifih1
Ifit1 Ifit1bl2 Ifit2 Ifit3 Ifit3b Ifitm10 Ifitm2 Ifitm3 Ifitm5 Ifnar1 Ifnar2 Ifnb1 Ifngr1 Ifngr2 Ifnlr1 Ifrd1 Ifrd2 Ift122 Ift140 Ift172 Ift20 Ift22 Ift25 Ift27 Ift38
Ift43 Ift46 Ift52 Ift54 Ift56 Ift57 Ift70a1 Ift70a2 Ift70b Ift74 Ift80 Ift81 Ift88 Iftap Igbp1 Igdcc4 Igf1 Igf1r Igf2 Igf2bp1 Igf2bp2 Igf2bp3 Igf2r Igfbp2 Igfbp4
Igfbp5 Igfbp7 Igfn1 Ighmbp2 Igkv8-28 Igsf10 Igsf11 Igsf23 Igsf3 Igsf6 Igsf8 Igsf9 Igsf9b Igtp Iigp1 Iigp1c Ik Ikbip Ikbkb Ikbke Ikbkg Ikzf2 Ikzf3 Ikzf5 Il10rb
Il11ra1 Il12a Il12b Il13ra1 Il13ra2 Il15ra Il16 Il17d Il17ra Il17rb Il17rc Il17rd Il1a Il1b Il1f10 Il1r1 Il1r2 Il1rap Il1rl1 Il1rl2 Il2 Il20ra Il20rb Il22ra1 Il22ra2
Il27ra Il2rb Il31ra Il33 Il34 Il3ra Il4i1 Il4ra Il6 Il6ra Il6st Il7 Ildr2 Ilf2 Ilf3 Ilk Ilkap Ilrun Immp1l Immp2l Immt Imp3 Imp4 Impa1 Impa2
Impact Impdh1 Impdh2 Impg1 Impg2 Inafm1 Inafm2 Inava Inca1 Incenp Inf2 Ing1 Ing2 Ing3 Ing4 Ing5 Inha Inhba Inhbb Inhca Inip Inka1 Inka2 Inmt Ino80
Ino80b Ino80c Ino80d Ino80e Inpp1 Inpp4a Inpp4b Inpp5a Inpp5b Inpp5e Inpp5f Inpp5k Inppl1 Ins2 Insc Insig1 Insig2 Insl6 Insr Insrr Insyn1 Insyn2b Ints1 Ints10 Ints11
Ints12 Ints13 Ints14 Ints2 Ints3 Ints4 Ints5 Ints6 Ints6l Ints7 Ints8 Ints9 Intu Invs Ip6k1 Ip6k2 Ipmk Ipo11 Ipo13 Ipo4 Ipo5 Ipo7 Ipo8 Ipo9 Ipp
Ippk Iqank1 Iqcb1 Iqcc Iqce Iqcg Iqch Iqck Iqgap1 Iqgap2 Iqgap3 Iqsec1 Iqub Irag1 Irag2 Irak1 Irak1bp1 Irak2 Irak3 Irak4 Ireb2 Irf1 Irf2 Irf2bp1 Irf2bp2
Irf2bpl Irf3 Irf4 Irf5 Irf6 Irf7 Irf8 Irf9 Irgm1 Irgm2 Irgq Irs1 Irs2 Irs3 Irx1 Irx2 Irx3 Irx4 Irx5 Isca1 Isca2 Iscu Isg15 Isg20 Isg20l2
Isl1 Isl2 Islr Islr2 Ism1 Isoc1 Isoc2a Isoc2b Ist1 Isx Isy1 Isyna1 Itch Itfg1 Itfg2 Itga1 Itga10 Itga2 Itga2b Itga3 Itga4 Itga5 Itga6 Itga7 Itga8
Itga9 Itgal Itgav Itgax Itgb1 Itgb1bp1 Itgb1bp2 Itgb2 Itgb3 Itgb3bp Itgb5 Itgb6 Itgb8 Itgbl1 Itih1 Itih4 Itih5 Itm2a Itm2b Itm2c Itpa Itpk1 Itpka Itpkb Itpkc
Itpr1 Itpr2 Itpr3 Itprid2 Itprip Itpripl1 Itpripl2 Itsn1 Itsn2 Ivd Ivns1abp Iws1 Izumo1 Izumo4 Jade1 Jade2 Jade3 Jag1 Jag2 Jagn1 Jak1 Jak2 Jak3 Jakmip3 Jam2
Jam3 Jarid2 Jazf1 Jcad Jdp2 Jhy Jkamp Jmjd1c Jmjd4 Jmjd6 Jmjd7 Jmjd8 Jmy Josd1 Josd2 Jph1 Jph2 Jpt1 Jpt2 Jrkl Jtb Jun Junb Jund Jup
Kalrn Kank1 Kank2 Kank3 Kank4 Kansl1 Kansl1l Kansl2 Kansl3 Kantr Kars1 Kat14 Kat2a Kat2b Kat5 Kat6a Kat6b Kat7 Kat8 Katna1 Katnal1 Katnal2 Katnb1 Katnbl1 Katnip
Kazald1 Kazn Kbtbd11 Kbtbd12 Kbtbd13 Kbtbd2 Kbtbd3 Kbtbd4 Kbtbd6 Kbtbd7 Kbtbd8 Kcmf1 Kcna1 Kcna2 Kcna3 Kcna4 Kcna6 Kcna7 Kcnab1 Kcnab2 Kcnab3 Kcnb1 Kcnb2 Kcnc1 Kcnc2
Kcnc3 Kcnc4 Kcnd2 Kcnd3 Kcne1 Kcne2 Kcne3 Kcng2 Kcng4 Kcnh1 Kcnh2 Kcnh3 Kcnh4 Kcnh6 Kcnh7 Kcnip1 Kcnip2 Kcnip3 Kcnj10 Kcnj11 Kcnj12 Kcnj14 Kcnj15 Kcnj2 Kcnj4
Kcnj5 Kcnj8 Kcnk10 Kcnk12 Kcnk13 Kcnk2 Kcnk3 Kcnk5 Kcnma1 Kcnmb1 Kcnmb4 Kcnn1 Kcnn2 Kcnn3 Kcnq1 Kcnq3 Kcnq4 Kcnrg Kcns2 Kcnt1 Kcnt2 Kcnv2 Kcp Kctd1 Kctd10
Kctd11 Kctd12 Kctd13 Kctd14 Kctd15 Kctd17 Kctd18 Kctd2 Kctd20 Kctd21 Kctd3 Kctd5 Kctd6 Kctd7 Kctd8 Kctd9 Kdelr1 Kdelr2 Kdelr3 Kdg4 Kdm1a Kdm1b Kdm2b Kdm3a Kdm3b
Kdm4a Kdm4b Kdm4c Kdm4d Kdm5a Kdm5b Kdm5c Kdm5d Kdm6a Kdm7a Kdm8 Kdr Kdsr Keap1 Khdc4 Khdrbs1 Khdrbs2 Khdrbs3 Khk Khnyn Khsrp Kiaa0100 Kiaa0895 Kidins220 Kif11
Kif13a Kif13b Kif14 Kif15 Kif16b Kif17 Kif18a Kif18b Kif19a Kif1b Kif1c Kif20a Kif20b Kif21a Kif21b Kif22 Kif23 Kif24 Kif26a Kif26b Kif2a Kif2c Kif3a Kif3b Kif3c
Kif4 Kif5b Kif5c Kif6 Kif7 Kif9 Kifap3 Kifbp Kifc1 Kifc2 Kifc3 Kifc5b Kin Kirrel1 Kirrel3 Kiss1r Kit Kitl Kiz Klb Klc1 Klc2 Klc3 Klc4 Klf10
Klf11 Klf13 Klf14 Klf15 Klf16 Klf2 Klf3 Klf4 Klf5 Klf7 Klf9 Klhdc1 Klhdc10 Klhdc2 Klhdc3 Klhdc4 Klhdc8a Klhdc8b Klhdc9 Klhl10 Klhl11 Klhl12 Klhl13 Klhl15 Klhl17
Klhl18 Klhl2 Klhl20 Klhl21 Klhl22 Klhl23 Klhl24 Klhl25 Klhl26 Klhl28 Klhl29 Klhl3 Klhl30 Klhl31 Klhl32 Klhl34 Klhl35 Klhl36 Klhl4 Klhl40 Klhl41 Klhl42 Klhl6 Klhl7 Klhl8
Klk8 Klrg2 Kmo Kmt2a Kmt2b Kmt2d Kmt2e Kmt5a Kmt5b Kmt5c Knl1 Knop1 Knstrn Kntc1 Kpna1 Kpna2 Kpna3 Kpna4 Kpna6 Kpna7 Kpnb1 Kptn Krabd3 Kras Krcc1
Kremen1 Kri1 Krit1 Krr1 Krt12 Krt13 Krt18 Krt19 Krt20 Krt222 Krt23 Krt4 Krt79 Krt8 Krt80 Krt86 Krt88 Krtap1-5 Krtap10-34 Krtap2-22 Krtap28-13 Krtap31-1 Krtap4-16 Krtap4-2 Krtap4-25
Krtap5-4 Krtcap2 Krtcap3 Ksr1 Kti12 Ktn1 Kxd1 Ky Kyat1 Kyat3 L1cam L1td1 L2hgdh L3hypdh L3mbtl1 L3mbtl2 L3mbtl3 Lacc1 Lactb Lactb2 Lad1 Lair1 Lama1 Lama2 Lama3
Lama4 Lama5 Lamb1 Lamb2 Lamb3 Lamc1 Lamc2 Lamc3 Lamp1 Lamp2 Lamtor1 Lamtor2 Lamtor3 Lamtor4 Lamtor5 Lancl1 Lancl2 Lap3 Laptm4a Laptm4b Large1 Large2 Larp1 Larp1b Larp4
Larp4b Larp7 Lars1 Lars2 Las1l Lasp1 Lats1 Lats2 Layn Lbh Lbhd1 Lbp Lbr Lbx1 Lbx2 Lca5 Lca5l Lcat Lck Lclat1 Lcmt1 Lcmt2 Lcn5 Lcn8 Lcor
Lcorl Lcp1 Lcp2 Lctl Ldaf1 Ldah Ldb1 Ldb2 Ldb3 Ldha Ldhb Ldhd Ldlr Ldlrad2 Ldlrad3 Ldlrad4 Ldlrap1 Leap2 Lect2 Lef1 Lefty1 Leg1 Lekr1 Lemd1 Lemd2
Lemd3 Leng1 Leng8 Leng9 Leo1 Leprot Leprotl1 Letm1 Letm2 Letmd1 Lfng Lgals1 Lgals2 Lgals3 Lgals3bp Lgals8 Lgals9 Lgalsl Lgi1 Lgi3 Lgi4 Lgmn Lgr4 Lgr5 Lgr6
Lhfpl2 Lhfpl5 Lhfpl6 Lhfpl7 Lhpp Lhx1 Lhx2 Lhx3 Lhx6 Lhx8 Lhx9 Lias Liat1 Lif Lifr Lig1 Lig3 Lig4 Lim2 Lima1 Limch1 Limd1 Limd2 Limk1 Limk2
Lims1 Lims2 Lin28a Lin28b Lin37 Lin52 Lin54 Lin7b Lin7c Lin9 Lingo1 Lingo2 Lins1 Lipa Lipc Lipe Lipg Liph Lipt1 Lipt2 Litaf Lix1 Lix1l Llgl1 Llgl2
Llph Lman1 Lman2 Lman2l Lmbr1 Lmbr1l Lmbrd1 Lmbrd2 Lmcd1 Lmf1 Lmf2 Lmln Lmna Lmnb1 Lmnb2 Lmntd1 Lmo1 Lmo2 Lmo3 Lmo4 Lmo7 Lmod2 Lmod3 Lmtk2 Lmtk3
Lmx1a Lnpep Lnpk Lnx1 Lnx2 Lonp1 Lonp2 Lonrf1 Lonrf2 Lox Loxl1 Loxl3 Loxl4 Lpar1 Lpar2 Lpar3 Lpar4 Lpar5 Lpar6 Lpcat1 Lpcat3 Lpcat4 Lpgat1 Lpin1 Lpin2
Lpin3 Lpl Lpp Lratd1 Lratd2 Lrba Lrch1 Lrch3 Lrch4 Lrfn1 Lrfn2 Lrfn3 Lrfn4 Lrfn5 Lrguk Lrif1 Lrig1 Lrig2 Lrig3 Lrit1 Lrmda Lrp1 Lrp10 Lrp11 Lrp12
Lrp2 Lrp2bp Lrp3 Lrp4 Lrp5 Lrp6 Lrp8 Lrpap1 Lrpprc Lrr1 Lrrc1 Lrrc10 Lrrc14 Lrrc14b Lrrc15 Lrrc18 Lrrc2 Lrrc20 Lrrc23 Lrrc24 Lrrc27 Lrrc28 Lrrc3 Lrrc36 Lrrc39
Lrrc3b Lrrc3c Lrrc4 Lrrc40 Lrrc41 Lrrc42 Lrrc45 Lrrc46 Lrrc47 Lrrc49 Lrrc4b Lrrc4c Lrrc51 Lrrc52 Lrrc56 Lrrc57 Lrrc58 Lrrc59 Lrrc61 Lrrc63 Lrrc66 Lrrc71 Lrrc73 Lrrc74b Lrrc75a
Lrrc75b Lrrc8a Lrrc8b Lrrc8c Lrrc8d Lrrc9 Lrrcc1 Lrrfip1 Lrrfip2 Lrriq1 Lrriq3 Lrrk1 Lrrk2 Lrrn3 Lrrn4cl Lrrtm2 Lrrtm3 Lrrtm4 Lrsam1 Lrtm1 Lrtm2 Lrwd1 Lsamp Lsg1 Lsm1
Lsm10 Lsm11 Lsm12 Lsm14a Lsm14b Lsm2 Lsm3 Lsm4 Lsm5 Lsm6 Lsm7 Lsm8 Lsmem1 Lsp1 Lsr Lss Lta4h Ltbp1 Ltbp2 Ltbp4 Ltbr Ltf Ltk Ltn1 LTO1
Ltv1 Luc7l Luc7l2 Luc7l3 Lum Lurap1 Luzp1 Lvrn Lxn Ly6e Ly6g2 Ly6g6d Ly6g6f Ly75 Ly96 Lyar Lyn Lypd1 Lypd6 Lypla1 Lypla2 Lyplal1 Lyrm1 Lyrm2 Lyrm4
Lyrm7 Lyrm9 Lyset Lysmd1 Lysmd2 Lysmd3 Lysmd4 Lyst Lyve1 Lyzl4 Lyzl6 Lzic Lztfl1 Lztr1 Lzts1 Lzts2 Lzts3 M6pr Mab21l1 Mab21l2 Mab21l3 Macf1 Macir Maco1 Macrod1
Macrod2 Macroh2a1 Macroh2a2 Mad1l1 Mad2l1 Mad2l1bp Mad2l2 Madd Maea Mael Maf Maf1 Mafa Mafb Maff Mafg Mafk Mageb3 Maged1 Maged2 Mageh1 Magi1 Magi2 Magi3 Magoh
Magohb Magt1 Maip1 Mak Mak16 Mal Malsu1 Malt1 Mamdc2 Mamdc4 Maml1 Maml2 Maml3 Mamld1 Mamstr Man1a Man1a2 Man1b1 Man1c1 Man2a1 Man2a2 Man2b1 Man2b2 Man2c1 Manba
Manbal Manea Maneal Manf Mansc1 Mansc4 Maoa Map1a Map1b Map1lc3a Map1lc3b Map1s Map2 Map2k1 Map2k2 Map2k3 Map2k4 Map2k5 Map2k6 Map2k7 Map3k1 Map3k10 Map3k11 Map3k12 Map3k14
Map3k15 Map3k2 Map3k20 Map3k3 Map3k4 Map3k5 Map3k6 Map3k7 Map3k7cl Map3k8 Map3k9 Map4 Map4k1 Map4k2 Map4k3 Map4k4 Map4k5 Map6 Map6d1 Map7 Map7d1 Map9 Mapda Mapk1 Mapk10
Mapk11 Mapk12 Mapk14 Mapk1ip1 Mapk1ip1l Mapk3 Mapk4 Mapk6 Mapk7 Mapk8 Mapk8ip2 Mapk8ip3 Mapk9 Mapkap1 Mapkapk2 Mapkapk3 Mapkapk5 Mapkbp1 Mapre1 Mapre2 Mapre3 Mapt Marchf10 Marchf11 Marchf2
Marchf3 Marchf4 Marchf5 Marchf6 Marchf7 Marchf8 Marcks Marcksl1 Marf1 Mark1 Mark2 Mark3 Mark4 Mars1 Mars2 Marveld2 Mas1 Maskbp3 Masp1 Masp2 Mast1 Mast2 Mast3 Mast4 Mastl
Mat1a Mat2a Mat2b Matcap1 Matn2 Matn3 Matn4 Matr3 Mau2 Mavs Max Mb Mb21d2 Mbd2 Mbd3 Mbd4 Mbd5 Mbd6 Mbip Mblac1 Mblac2 Mbnl1 Mbnl2 Mbnl3 Mboat1
Mboat2 Mboat4 Mboat7 Mbtd1 Mbtps1 Mbtps2 Mc1r Mc5r Mcam Mcat Mcc Mccc1 Mccc2 Mcee Mcf2l Mcfd2 Mchr1 Mcidas Mcl1 Mcm10 Mcm2 Mcm3 Mcm3ap Mcm4 Mcm6
Mcm7 Mcm8 Mcm9 Mcmbp Mcoln1 Mcph1 Mcpt2 Mcpt4 Mcpt8 Mcrip1 Mcrip2 Mcrs1 Mctp1 Mctp2 Mcts1 Mcts2 Mcu Mcub Mcur1 Mdc1 Mdfic Mdfic2 Mdga1 Mdh1 Mdh1b
Mdh2 Mdk Mdm2 Mdm4 Mdn1 Me1 Me2 Me3 Mea1 Meaf6 Meak7 Mecom Mecp2 Mecr Med1 Med10 Med11 Med12 Med12l Med13 Med13l Med14 Med16 Med17 Med18
Med19 Med20 Med21 Med22 Med24 Med25 Med26 Med27 Med28 Med29 Med30 Med31 Med4 Med6 Med7 Med8 Med9 Medag Mef2a Mef2c Mef2d Megf10 Megf11 Megf8 Megf9
Mei4 Meig1 Meioc Meiosin Meis1 Meis2 Meis3 Melk Memo1 Men1 Meox1 Meox2 Mepce Mertk Mesd Mest Met Metap1 Metap1d Metap2 Methig1 Metrn Metrnl Mettl1 Mettl13
Mettl14 Mettl15 Mettl16 Mettl17 Mettl18 Mettl2 Mettl21a Mettl21e Mettl22 Mettl23 Mettl24 Mettl25 Mettl25b Mettl26 Mettl27 Mettl28 Mettl3 Mettl4 Mettl5 Mettl6 Mettl8 Mettl9 Mex3a Mex3b Mex3c
Mex3d Mfap1a Mfap1b Mfap2 Mfap3 Mfap3l Mfap4 Mfap5 Mff Mfge8 Mfhas1 Mfn1 Mfn2 Mfsd1 Mfsd11 Mfsd12 Mfsd2a Mfsd2b Mfsd6 Mfsd8 Mga Mgarp Mgat1 Mgat2 Mgat3
Mgat4a Mgat4b Mgat4c Mgat5 Mgat5b Mgl2 Mgll Mgme1 Mgmt Mgp Mgrn1 Mgst1 Mgst2 Mgst3 Mia2 Mia3 Mib1 Mib2 Mical1 Mical2 Micall1 Micall2 Micos10 Micos13 Micu1
